# Glrb

Organism: Mus musculus
Source: miEAA, miRTarBase mature

microRNAs (2):
- mmu-miR-203-5p
- mmu-miR-26a-5p
